Organism: Rattus norvegicus
Source: miEAA, miRWalk Organs mature

microRNAs (5):
rno-miR-1-3p, rno-miR-133a-3p, rno-miR-133b-3p, rno-miR-31a-5p, rno-miR-384-5p

microRNA set: Myocardium
